microRNA set: MRFAP1
Species: Homo sapiens
Database: miEAA, NPInter mature

microRNAs (82):
hsa-miR-145-3p, hsa-miR-377-3p, hsa-miR-920, hsa-miR-600, hsa-miR-20b-3p, hsa-miR-548p, hsa-miR-3118, hsa-miR-519e-3p, hsa-miR-6835-3p, hsa-miR-9-3p, hsa-miR-583, hsa-miR-7-1-3p, hsa-miR-4311, hsa-miR-328-3p, hsa-miR-130b-3p, hsa-miR-335-3p, hsa-miR-877-3p, hsa-miR-4280, hsa-miR-597-5p, hsa-miR-766-3p, hsa-miR-615-3p, hsa-miR-616-3p, hsa-miR-133b, hsa-miR-617, hsa-miR-515-3p,
hsa-miR-297, hsa-miR-592, hsa-miR-921, hsa-miR-2276-3p, hsa-miR-140-3p, hsa-miR-421, hsa-miR-587, hsa-miR-2052, hsa-miR-183-3p, hsa-miR-134-5p, hsa-miR-32-3p, hsa-miR-554, hsa-miR-150-3p, hsa-miR-370-3p, hsa-miR-3127-5p, hsa-miR-549a-3p, hsa-miR-142-3p, hsa-miR-1276, hsa-miR-326, hsa-miR-29b-1-5p, hsa-miR-27b-3p, hsa-miR-3148, hsa-miR-133a-3p, hsa-miR-495-3p, hsa-miR-520g-3p,
hsa-miR-1912-3p, hsa-miR-3065-3p, hsa-miR-624-3p, hsa-miR-4267, hsa-miR-513a-3p, hsa-miR-18b-3p, hsa-miR-590-3p, hsa-miR-186-3p, hsa-miR-607, hsa-miR-579-3p, hsa-miR-3128, hsa-miR-539-5p, hsa-miR-2278, hsa-miR-4270, hsa-miR-4282, hsa-miR-192-3p, hsa-miR-3166, hsa-miR-29b-2-5p, hsa-miR-330-3p, hsa-miR-570-3p, hsa-miR-342-3p, hsa-miR-627-5p, hsa-miR-888-3p, hsa-miR-7-2-3p, hsa-miR-4300,
hsa-miR-1279, hsa-miR-4279, hsa-miR-1207-3p, hsa-miR-373-3p, hsa-miR-371a-3p, hsa-miR-424-3p, hsa-miR-1324
